Naive T(Th0) cell, Ovary, High-grade serous ovarian cancer
Homo sapiens, CellMarker 2.0

Cell Ontology: CL:0000898
Papers: Stromal infiltrating mast cells identify immunoevasive subtype high-grade serous ovarian cancer with poor prognosis and inferior immunotherapeutic response. Oncoimmunology 2021 (PMID 34527431)
Tissue: Ovary
Condition: High-grade serous ovarian cancer

Marker genes (3):
- CCR7 (C-C motif chemokine receptor 7): experiment (PMID 34527431)
- CD3D (CD3 delta subunit of T-cell receptor complex): experiment (PMID 34527431)
- IL7R (interleukin 7 receptor): experiment (PMID 34527431)
